Transcription factor: CHD2 (chromodomain helicase DNA binding protein 2)
Species: Homo sapiens
Database: TransmiR v3, ChIP-seq

Level 1: binding at a predicted promoter (205):
hsa-mir-191, hsa-mir-11401, hsa-mir-6529, hsa-mir-4644, hsa-mir-3689d-1, hsa-mir-24-1, hsa-let-7a-3, hsa-mir-935, hsa-mir-4538, hsa-mir-6789, hsa-mir-4763, hsa-mir-4793, hsa-mir-3960, hsa-mir-5188, hsa-mir-3143, hsa-mir-29c, hsa-mir-12135, hsa-mir-6796, hsa-mir-3190, hsa-mir-492, hsa-mir-6859-2, hsa-mir-9718, hsa-mir-1976, hsa-mir-6810, hsa-mir-21,
hsa-let-7i, hsa-mir-6736, hsa-mir-4747, hsa-mir-1179, hsa-mir-3134, hsa-mir-548h-2, hsa-mir-6081, hsa-mir-4530, hsa-mir-3689e, hsa-mir-4712, hsa-mir-4687, hsa-mir-146b, hsa-mir-1250, hsa-mir-6754, hsa-mir-3198-2, hsa-mir-6720, hsa-mir-181c, hsa-mir-582, hsa-mir-3678, hsa-mir-3688-2, hsa-mir-24-2, hsa-mir-8075, hsa-mir-6823, hsa-mir-5787, hsa-mir-6809,
hsa-mir-659, hsa-mir-10398, hsa-mir-10397, hsa-mir-4496, hsa-mir-6073, hsa-mir-6751, hsa-mir-7-3, hsa-mir-7703, hsa-mir-4507, hsa-mir-6726, hsa-mir-10400, hsa-mir-4667, hsa-mir-181d, hsa-mir-3180-1, hsa-mir-760, hsa-mir-6842, hsa-mir-6798, hsa-mir-338, hsa-mir-3619, hsa-mir-6813, hsa-mir-4289, hsa-mir-548s, hsa-mir-3648-1, hsa-mir-3689d-2, hsa-mir-3689b,
hsa-mir-3137, hsa-mir-4784, hsa-mir-3680-2, hsa-mir-4475, hsa-mir-4708, hsa-mir-6761, hsa-let-7b, hsa-mir-4526, hsa-mir-6129, hsa-mir-1227, hsa-mir-3180-3, hsa-mir-4672, hsa-mir-129-2, hsa-mir-3180-4, hsa-mir-9851, hsa-mir-6871, hsa-mir-4520-2, hsa-mir-130a, hsa-mir-6731, hsa-mir-3649, hsa-mir-4256, hsa-mir-10393, hsa-mir-4439, hsa-mir-5692c-2, hsa-mir-4486,
hsa-mir-3155a, hsa-mir-4754, hsa-mir-564, hsa-mir-1471, hsa-mir-2861, hsa-mir-6511a-2, hsa-mir-3975, hsa-mir-3908, hsa-mir-3689a, hsa-mir-197, hsa-mir-6077, hsa-mir-6770-2, hsa-mir-4726, hsa-mir-639, hsa-mir-425, hsa-mir-1271, hsa-mir-548a-1, hsa-mir-23a, hsa-mir-339, hsa-mir-3661, hsa-mir-5194, hsa-mir-4425, hsa-mir-4785, hsa-mir-563, hsa-mir-4716,
hsa-mir-378e, hsa-mir-8085, hsa-mir-10395, hsa-mir-23b, hsa-mir-330, hsa-mir-3193, hsa-mir-6777, hsa-mir-4489, hsa-mir-4736, hsa-mir-4734, hsa-mir-4756, hsa-mir-657, hsa-mir-6883, hsa-mir-6724-3, hsa-mir-4697, hsa-mir-5047, hsa-mir-6773, hsa-mir-7106, hsa-mir-33b, hsa-mir-7107, hsa-mir-1233-2, hsa-mir-3064, hsa-mir-10401, hsa-mir-12136, hsa-mir-1184-1,
hsa-mir-4537, hsa-mir-12121, hsa-mir-149, hsa-mir-10394, hsa-mir-2682, hsa-mir-548v, hsa-mir-3180-2, hsa-mir-27b, hsa-mir-4758, hsa-mir-3184, hsa-mir-3689c, hsa-mir-7-2, hsa-mir-6784, hsa-mir-6724-1, hsa-mir-4645, hsa-mir-10392, hsa-mir-568, hsa-mir-670, hsa-mir-153-1, hsa-mir-4442, hsa-mir-3681, hsa-mir-3909, hsa-mir-5004, hsa-mir-1538, hsa-mir-12125,
hsa-mir-3689f, hsa-mir-802, hsa-mir-5684, hsa-mir-5190, hsa-mir-4750, hsa-mir-29b-2, hsa-mir-7845, hsa-mir-6863, hsa-mir-6755, hsa-mir-6745, hsa-mir-4513, hsa-mir-5087, hsa-mir-4674, hsa-mir-5696, hsa-mir-4660, hsa-mir-4797, hsa-mir-6719, hsa-mir-1183, hsa-mir-4444-1, hsa-mir-6872, hsa-mir-27a, hsa-mir-548al, hsa-mir-11181, hsa-mir-6794, hsa-mir-4669,
hsa-mir-4746, hsa-mir-4483, hsa-mir-4514, hsa-mir-4999, hsa-mir-4539

Level 2: binding at a promoter supported by high-throughput data (347):
hsa-mir-423, hsa-mir-933, hsa-mir-6833, hsa-mir-636, hsa-mir-6806, hsa-mir-942, hsa-mir-6878, hsa-mir-6831, hsa-mir-4663, hsa-mir-3127, hsa-mir-98, hsa-mir-6807, hsa-mir-4781, hsa-mir-4515, hsa-mir-6512, hsa-mir-6790, hsa-mir-648, hsa-mir-1254-1, hsa-mir-3657, hsa-mir-6735, hsa-mir-6783, hsa-mir-548aw, hsa-mir-6802, hsa-mir-4440, hsa-mir-626,
hsa-mir-6729, hsa-mir-625, hsa-mir-579, hsa-mir-4441, hsa-mir-558, hsa-mir-3667, hsa-mir-591, hsa-mir-103a-1, hsa-mir-548bb, hsa-mir-3666, hsa-let-7f-2, hsa-mir-6508, hsa-mir-640, hsa-mir-4503, hsa-mir-1236, hsa-mir-320a, hsa-mir-16-2, hsa-mir-4695, hsa-mir-4453, hsa-mir-593, hsa-mir-6752, hsa-mir-6890, hsa-mir-3115, hsa-mir-6786, hsa-mir-6514,
hsa-mir-5690, hsa-mir-6839, hsa-mir-609, hsa-mir-4312, hsa-mir-183, hsa-mir-3163, hsa-mir-629, hsa-mir-4655, hsa-mir-500a, hsa-mir-15b, hsa-mir-1178, hsa-mir-2278, hsa-mir-7-1, hsa-mir-1306, hsa-mir-548k, hsa-mir-3618, hsa-mir-378d-2, hsa-mir-1180, hsa-mir-635, hsa-mir-5697, hsa-mir-6797, hsa-mir-3181, hsa-mir-4666a, hsa-mir-6889, hsa-mir-4706,
hsa-mir-4753, hsa-mir-4786, hsa-mir-6749, hsa-mir-4738, hsa-mir-660, hsa-mir-4642, hsa-mir-30c-2, hsa-mir-4676, hsa-mir-1291, hsa-mir-6764, hsa-mir-30a, hsa-mir-502, hsa-mir-25, hsa-mir-4479, hsa-mir-6894, hsa-mir-6728, hsa-mir-6791, hsa-mir-6737, hsa-mir-614, hsa-mir-4307, hsa-mir-6511a-1, hsa-mir-6847, hsa-mir-6838, hsa-mir-3144, hsa-mir-8086,
hsa-mir-4782, hsa-mir-1908, hsa-mir-6848, hsa-mir-3162, hsa-mir-641, hsa-mir-296, hsa-mir-1276, hsa-mir-3662, hsa-mir-182, hsa-mir-4729, hsa-mir-532, hsa-mir-3614, hsa-mir-6770-1, hsa-mir-6780b, hsa-mir-3165, hsa-mir-6515, hsa-mir-3942, hsa-mir-4511, hsa-mir-6770-3, hsa-mir-4775, hsa-mir-30e, hsa-mir-5706, hsa-mir-4525, hsa-mir-6785, hsa-mir-101-2,
hsa-mir-3652, hsa-mir-6739, hsa-mir-6801, hsa-mir-2277, hsa-let-7a-1, hsa-mir-6877, hsa-mir-4677, hsa-mir-4523, hsa-mir-5582, hsa-mir-4657, hsa-mir-3917, hsa-mir-612, hsa-mir-4769, hsa-mir-6133, hsa-mir-580, hsa-mir-3122, hsa-mir-6824, hsa-mir-548b, hsa-mir-342, hsa-mir-22, hsa-mir-4519, hsa-mir-4467, hsa-mir-1255b-2, hsa-mir-1304, hsa-mir-128-1,
hsa-mir-454, hsa-mir-96, hsa-mir-130b, hsa-mir-1248, hsa-mir-3656, hsa-mir-658, hsa-mir-769, hsa-mir-4498, hsa-mir-1825, hsa-mir-5094, hsa-mir-2355, hsa-mir-6505, hsa-mir-6885, hsa-mir-5088, hsa-mir-5585, hsa-mir-30b, hsa-mir-4648, hsa-mir-361, hsa-mir-4458, hsa-mir-6762, hsa-mir-6846, hsa-mir-638, hsa-mir-3173, hsa-mir-6079, hsa-mir-106b,
hsa-mir-4741, hsa-mir-6748, hsa-mir-630, hsa-mir-33a, hsa-mir-6750, hsa-mir-1290, hsa-mir-6855, hsa-mir-6767, hsa-mir-6856, hsa-mir-4751, hsa-mir-3655, hsa-mir-3940, hsa-mir-6799, hsa-mir-4448, hsa-mir-1539, hsa-mir-491, hsa-mir-6888, hsa-mir-4664, hsa-mir-4517, hsa-mir-6840, hsa-mir-4659a, hsa-mir-6758, hsa-mir-4691, hsa-mir-3157, hsa-mir-4434,
hsa-mir-6857, hsa-mir-7111, hsa-mir-5009, hsa-mir-103a-2, hsa-mir-647, hsa-mir-6793, hsa-mir-937, hsa-mir-6850, hsa-mir-7114, hsa-mir-548d-1, hsa-mir-597, hsa-mir-6511b-2, hsa-mir-6873, hsa-mir-3177, hsa-mir-4690, hsa-mir-616, hsa-mir-3130-2, hsa-mir-3128, hsa-let-7d, hsa-mir-340, hsa-mir-4730, hsa-mir-6778, hsa-mir-6816, hsa-mir-4326, hsa-mir-3607,
hsa-mir-4506, hsa-mir-7705, hsa-mir-4423, hsa-mir-362, hsa-mir-6774, hsa-mir-2467, hsa-mir-4748, hsa-mir-4709, hsa-mir-324, hsa-mir-711, hsa-mir-628, hsa-mir-6819, hsa-mir-1277, hsa-let-7f-1, hsa-mir-1288, hsa-mir-3916, hsa-mir-4796, hsa-mir-6862-2, hsa-mir-8072, hsa-mir-28, hsa-mir-1914, hsa-mir-6884, hsa-mir-4470, hsa-mir-6834, hsa-mir-6866,
hsa-mir-6821, hsa-mir-6766, hsa-mir-5187, hsa-mir-5695, hsa-mir-1273d, hsa-mir-6812, hsa-mir-4258, hsa-mir-3136, hsa-mir-8055, hsa-mir-3654, hsa-mir-4482, hsa-mir-93, hsa-mir-6836, hsa-mir-637, hsa-mir-8066, hsa-mir-4438, hsa-mir-6727, hsa-mir-5682, hsa-mir-6803, hsa-mir-2110, hsa-mir-4727, hsa-mir-571, hsa-mir-4651, hsa-mir-1285-1, hsa-mir-6759,
hsa-mir-4771-2, hsa-mir-3941, hsa-mir-4721, hsa-mir-148b, hsa-mir-3944, hsa-mir-500b, hsa-mir-301b, hsa-mir-5572, hsa-mir-940, hsa-mir-185, hsa-mir-5090, hsa-mir-7847, hsa-mir-3150a, hsa-mir-5091, hsa-mir-6125, hsa-mir-922, hsa-mir-1255a, hsa-mir-548l, hsa-mir-1296, hsa-mir-4745, hsa-mir-6741, hsa-mir-6832, hsa-mir-3651, hsa-mir-4720, hsa-mir-6886,
hsa-mir-1303, hsa-mir-30d, hsa-mir-30c-1, hsa-mir-301a, hsa-mir-6862-1, hsa-mir-32, hsa-mir-4512, hsa-mir-6895, hsa-mir-6747, hsa-mir-7113, hsa-mir-3153, hsa-mir-877, hsa-mir-1537, hsa-mir-4485, hsa-mir-6882, hsa-mir-6776, hsa-mir-499a, hsa-mir-1307, hsa-mir-3158-1, hsa-mir-550a-1, hsa-mir-761, hsa-mir-6804, hsa-mir-3140, hsa-mir-569, hsa-mir-4459,
hsa-mir-3677, hsa-mir-3912, hsa-mir-1244-1, hsa-mir-4800, hsa-mir-501, hsa-mir-1278, hsa-mir-6879, hsa-mir-4673, hsa-mir-188, hsa-mir-6721, hsa-mir-3121, hsa-mir-6851, hsa-mir-544b, hsa-mir-298, hsa-mir-3910-2, hsa-mir-4639, hsa-mir-3146, hsa-mir-1322, hsa-mir-6501, hsa-mir-581, hsa-mir-4779, hsa-mir-7706
